# premature rupture of membranes

Organism: Homo sapiens
Source: Harmonizome dataset HPO Gene-Disease Associations
Set type: phenotype
Association: gene-phenotype associations by mapping disease genes to disease phenotypes
Measurement: association by data aggregation

Premature rupture of membranes (PROM) is a condition which occurs in pregnancy when the amniotic sac ruptures more than an hour before the onset of labor. (Human Phenotype Ontology, HP_0001788)

Genes (8):
ADAMTS2, COL1A1, COL5A1, COL5A2, LMNA, PLOD1, SERPINH1, ZMPSTE24

Link: http://compbio.charite.de/hpoweb/showterm?id=HP:0001788
